GO term: smooth endoplasmic reticulum membrane
Species: Canis lupus familiaris
Database: Gene Ontology annotations
Description: The lipid bilayer surrounding the smooth endoplasmic reticulum.
Identifier: GO:0030868
Synonyms: SER membrane; smooth ER membrane
Parent terms: is a endoplasmic reticulum membrane; is a bounding membrane of organelle; part of smooth endoplasmic reticulum
Aspect: cellular component
Evidence codes: IEA electronic annotation

Genes annotated directly (1):
- NAPEPLD (N-acyl phosphatidylethanolamine phospholipase D): is active in, IEA

Genes annotated directly: located in, IEA (6):
- TTYH1 (tweety family member 1)
- AQP8 (aquaporin 8)
- PGRMC2 (progesterone receptor membrane component 2)
- STX17 (syntaxin 17)
- FTCD (formimidoyltransferase cyclodeaminase)
- PGRMC1 (progesterone receptor membrane component 1)
